Acute monocytic/monoblastic leukemia
Homo sapiens, DisGeNET, all sources

UMLS: C3831784
Class: Neoplastic Process

Score 0.1 to 0.3 (1):
KMT2A

Score below 0.1, mostly text-mined (34):
- MLLT10 (MLLT10 histone lysine methyltransferase DOT1L cofactor)
- CD19 (CD19 molecule)
- MYC (MYC proto-oncogene, bHLH transcription factor)
- NME1 (NME/NM23 nucleoside diphosphate kinase 1)
- CD3D (CD3 delta subunit of T-cell receptor complex)
- CD34 (CD34 molecule)
- CD38 (CD38 molecule)
- CD40LG (CD40 ligand)
- CDKN2A (cyclin dependent kinase inhibitor 2A)
- FOXN3 (forkhead box N3)
- CREBBP (CREB binding lysine acetyltransferase)
- CSF1R (colony stimulating factor 1 receptor)
- EIF4E (eukaryotic translation initiation factor 4E)
- FANCB (FA complementation group B)
- GATA2 (GATA binding protein 2)
- CXCL2 (C-X-C motif chemokine ligand 2)
- HLA-DMB (major histocompatibility complex, class II, DM beta)
- HTC2 (hypertrichosis 2 (generalized, congenital))
- IL1B (interleukin 1 beta)
- MME (membrane metalloendopeptidase)
- MUC1 (mucin 1, cell surface associated)
- NCAM1 (neural cell adhesion molecule 1)
- NEO1 (neogenin 1)
- OPN1LW (opsin 1, long wave sensitive)
- TXN (thioredoxin)
- HRX (Hyperreflexia)
- KAT6A (lysine acetyltransferase 6A)
- HDAC4 (histone deacetylase 4)
- COPS5 (COP9 signalosome subunit 5)
- PAG1 (phosphoprotein membrane anchor with glycosphingolipid microdomains 1)
- PCBP4 (poly(rC) binding protein 4)
- DAB2IP (DAB2 interacting protein)
- ALL1 (Leukemia, acute lymphocytic, susceptibility to, 1)
- HOTTIP (HOXA distal transcript antisense RNA)
